# GOCC_OUTER_DYNEIN_ARM

Organism: Homo sapiens
Source: MSigDB 2026.2.Hs, GO cellular component

outer dynein arm

Members (12):
- DNAAF19 (dynein axonemal assembly factor 19)
- ODAD1 (outer dynein arm docking complex subunit 1)
- NME8 (NME/NM23 family member 8)
- DNAH5 (dynein axonemal heavy chain 5)
- DNAH17 (dynein axonemal heavy chain 17)
- DYNC1I2 (dynein cytoplasmic 1 intermediate chain 2)
- DNAH8 (dynein axonemal heavy chain 8)
- DNAH9 (dynein axonemal heavy chain 9)
- CFAP70 (cilia and flagella associated protein 70)
- DNAL1 (dynein axonemal light chain 1)
- DNAI1 (dynein axonemal intermediate chain 1)
- DNAI2 (dynein axonemal intermediate chain 2)

Exact source: GO:0036157
